Pathway: Talastine H1-Antihistamine Action
Species: Rattus norvegicus
Database: PathWhiz, Enrichment Map gene sets
Identifier: PW058511
Note: members projected from human orthologs

Genes (7):
Nfkb1, Itpr1, Prkcb, Hrh1, Gnaq, Plcb1, Gnb1
